# negatively

Organism: Homo sapiens
Source: Harmonizome dataset GeneRIF Biological Term Annotations
Set type: biological term
Association: gene-biological term associations from literature-supported statements describing functions of genes
Measurement: association by literature curation

Genes (1318):
FN1, FBXO5, TERF1, NELFB, RACK1, HDAC3, FBXW5, NUCB2, TCERG1, CCR1, ERCC6, CD72, TNFAIP3, NPPA, STAT3, NKX3-1, WNT9B, LHB, DLX4, CCND1, HYAL2, REPIN1, BMP2, MIR181A2, MIR144,
RADIL, SRC, BIRC5, DAOA, CORO1C, TNS2, HCFC1, NHERF2, NFYA, CDKN1B, PALM3, RIGI, MIR224, CREB3, WNT4, BCL2A1, ITGAV, SMAD7, SAFB, ZFHX3, ALB, RACGAP1, CCNE1, WNT2B, AP2A1,
PPM1F, MIR34A, APOBEC3G, IGH, IL33, ERBB2, ATF3, UBR1, MAP2K1, NPHP4, ARHGEF6, SLC2A1, AMOT, CHUK, SP1, ADAM17, AGTR2, FOXH1, PSMD1, PEBP4, KLRK1, NR1I2, HECTD1, PLEKHG2, MIR494,
SOX17, NPC2, TRPV6, HLA-B, HBA1, DCLRE1A, CASP8, BUB1B, GSKIP, BSG, RYR1, PLIN2, PRKCQ, LEPQTL1, MAPT, FGF2, MAPK1, SLC39A8, FCER2, NFYB, MIR30D, MIR145, PON1, SCD, AGPS,
PTEN, TPD52, COL4A1, CBL, DKK1, HMBOX1, LEP, LIF, MUC1, EGF, FBXO7, MIR342, BIRC7, CD9, CST3, IPO7, PKD1, BACE1, ISCU, NET1, CD34, KLRC1, CYP2B6, LIPC, THPO,
GJA1, NSD2, PRKCE, TRIB2, MIR200A, CCAR2, VCL, HTRA3, MEFV, FLI1, MAP2K2, DOK2, HMGB1, MIR205, CLDN11, FTO, NHERF1, MIXL1, TAF10, IGFBP1, IL1B, WNT3A, SLC23A2, RNF216, EDN1,
GATA3, NDUFA13, LCK, TRAF6, PIK3CG, C5AR2, ADAM10, CD40, BTLA, PPM1E, WNK4, JAK3, MIR146A, HAVCR2, NCOA3, FAAH, SULF2, CTCF, TAB3, MIR20A, HDGF, PTPA, ADGRE5, OXTR, MYCN,
HERC2, B4GALT1, HDAC9, SPI1, BRK1, MMP14, IRF4, CTH, LEFTY1, RBM5, MIR134, CKMT1A, ATF4, ELAVL1, JAK2, TLN1, ADA, TP53, PSTPIP1, INHBA, EHMT2, ACE, EBAG9, STAT5A, GABRA1,
MAVS, VTCN1, CASP3, BCL2L11, TFF2, SORD, PGC, MIB1, TBXT, TRIM11, DNAJB6, PPP2CA, CP, TRIB3, SERPINB2, SUFU, MYL2, NFKB1, PRKACG, NIN, PTP4A3, S100B, TXNRD1, MUC5AC, TNFSF13B,
RHOB, DCLRE1B, CCL4, ARAF, TRIM5, TERT, ECT2, SH3GL2, APLN, IFNB1, IL21, TRPM7, TRAF3, LEF1, WWOX, LGALS1, HLA-DQB1, IRF1, TGFB1, TMSB4X, CD4, DCK, MIR19A, VCP, VSTM1,
TNF, FCGR2B, APC, MKI67, SGK1, CEBPB, MIR29B2, PNLIP, TFPI, ROBO1, LIPG, NFE2L2, AMH, SEMA3F, MIR92A1, MC4R, IFI35, GIPR, MIRLET7D, FOXM1, LMNA, PPP3CA, F2R, MIR302A, AXIN1,
SRGAP3, MAGI3, ARHGDIA, MAP2K4, CLDN1, TAB2, PRKG1, PAK4, TRPC6, AVP, MAPK3, LRRN3, KANK1, FOS, SFN, MDFIC, SMAD4, FBXW7, TUBB3, BRD7, HMGA2, IL12RB1, ARHGAP5, PTHLH, LRP1,
PROX1, TCF7L2, CSNK2A1, TFF1, B4GALT3, KIF14, SPRY1, LRRK2, ING4, NAMPT, DDIT3, BACH1, EP300, SSTR5, ACSL1, YWHAH, MIR30A, SLC11A2, SPN, XIAP, HAMP, VEGFA, ZFYVE16, EEF1A1, UBQLN1,
ABCG2, SLC16A2, SIVA1, PML, ZBTB33, LAG3, RETN, PTPN1, IGF1, POU1F1, BATF2, IL2RB, MIR338, RFX1, LTBP1, TSC2, PPARD, MAPK7, ARNT, MMP1, FAS, TLR8, FUT4, PRKACB, ESR1,
THBS1, FASLG, CCNA2, CCL2, PTCH1, INS, TH, VCAM1, HNRNPK, EIPR1, ZNF350, PPM1D, SPATA2, HABP2, DNAJA3, ABCB4, PTTG1, CREBBP, HLA-DRB1, CAV3, PHLPP1, ROCK2, NFKBIA, HSD11B2, SMAD3,
MIR31, IKBKG, MIR7-1, SKIL, ACTN3, DLL3, PPM1A, IL6, PEBP1, CTNNA3, IL24, NRF1, NAA10, NME1, PRDM2, TAC1, ICAM3, MAFB, MYD88, EGR2, PDZK1, RBP4, TAS2R9, IFNL3, CARM1,
PRPF19, RAP1A, MUC16, MDM4, SOST, TLR7, GRB2, FLT3, ELF3, PLAAT4, MIR23A, ANXA1, ITGA2, ASPRV1, CDK11B, RELB, BANP, NR3C1, XPO1, DRD2, RCHY1, NOD2, PPARGC1A, GRB10, MIR212,
NNAT, MAP3K5, MAPKAPK5, CREB1, ADAMTS13, MAP3K1, F2, PPP3CC, SOCS3, SELENOP, GSK3B, YAP1, RARB, SAMHD1, MAP3K11, ZNF451, PAX5, CAPRIN1, IFNGR1, PTX3, IL18, RBBP4, TRAIP, NRG1, SFTPA1,
CFTR, WNT5A, GOSR1, MIR1228, SIRT1, ASCL1, KLK3, DOK1, PDCD5, FSHR, FABP4, GRIN2B, PRKCI, CNR2, SNAP25, RHOA, PAK2, CMA1, CHRM3, PINX1, MAD2L1, STK25, RHOD, BTG2, MUC4,
DAZAP1, TANK, NR1H3, CNTF, PGRMC1, AURKB, PTK6, MIR297, MT-CO2, EIF4EBP1, YWHAB, INPP4B, CIAPIN1, GRN, RASSF1, ZNF148, MIF, CHEK2, PRKCB, TRPV5, KEAP1, HIF1A, ABCB1, CATSPER1, PDCD6IP,
APTX, NOS2, SMURF1, IFIT1, STIM1, ERLIN2, PRKCH, FOXA2, FCGR3A, KIT, ILK, LTBP2, AR, SP100, MIR424, MIR16-1, CUL3, SLC7A11, RLN1, TCL1A, RAC2, MMP9, MAP1LC3A, CTNND1, CALCA,
SNAI2, IDO1, TLR2, H2AX, CCR2, XBP1, NLK, RAC1, GNA11, BMI1, KRAS, MAP2K3, SERPINB3, REL, IL2RA, UCP2, KRT19, JADE1, MIR143, GAPDH, ANGPTL4, MYBPH, EIF2AK2, F3, MIR17,
POLR2B, CDK2AP1, PXN, PAPPA, S100A12, IRS1, APP, FKBP1B, MDM2, IL22, KRT7, ABCC4, MIR29A, IL4, TAL1, CD1E, LINC00312, MAD2L1BP, LRP5, FGFR4, S1PR2, AGT, RTN4, VIP, ITGB4,
PIK3R1, IL2, AHSG, SORT1, MST1R, RSAD2, BDNF, TRIM17, GAB1, S100A9, SOX21, TNFRSF10C, CCN3, IGF1R, AJUBA, ATP2B4, COPS5, IL7R, HCAR1, KIN, CYLD, GP9, GOLM1, FMR1, ABO,
ITLN1, YY1, FOXP3, STING1, ANAPC1, MYOCD, LDLR, LTF, HP, TYK2, S1PR3, CKS1B, TSG101, HNRNPA1, TRPA1, MIR506, NUS1, DUSP14, PTPN6, COP1, MFGE8, RASA1, ATP2B2, IL10, PFN1,
IRAK4, S1PR1, SKAP2, CXCR2, ADIPOQ, MSN, S100A8, APOB, CLDN4, ABCA1, STYXL1, FBP2, TRPM2, SLA2, CMTM2, SAFB2, ITGA2B, ECHS1, OXT, HMGA1, CD14, PLAU, TOLLIP, OTUB1, CEBPD,
MAPK8, GP1BA, CDK11A, MIR29B1, TCF23, MMP7, STT3A, IFNA2, NR0B1, MIR181B1, ANLN, KLF2, MIR613, CX3CR1, CASP7, USP16, TF, CLEC4A, ADAM23, PPRC1, AGTR1, CRK, KSR2, PTPRC, ANXA5,
MYH9, SGTA, GLRA1, TRIM28, CEP55, MBL2, IRF8, TERF2, C5AR1, PAWR, IGBP1, SERPING1, ATM, CCND3, CD274, SUMO1, PLK4, SRPK1, OPCML, HOXB13, DDB1, ATF2, UGT1A1, LAPTM5, SPRY4,
BCL2L1, SETMAR, CAMP, TOP2A, BRAF, CGB5, KIF2A, RAPH1, SSH1, COL1A1, PHLPP2, GATA2, MPL, MARVELD1, IDE, RNF185, MMP28, MCOLN3, RUNX1, APOBEC2, GSTP1, SETD6, KCNH2, LIN28B, SS18,
RBX1, F5, GCG, TARDBP, HNRNPA2B1, LEFTY2, HGF, HMOX1, IGF2, TCFL5, GFER, SKP2, HIPK2, MIR34B, GLO1, PREX1, WWTR1, BCLAF1, MCF2, ID1, FLT1, MIR9-1, CDC20, IFNG, MAPK14,
ITGB1, EN1, NOSTRIN, STAP2, CCN1, SLC6A4, SERPINE1, MAL, GABARAPL2, PPM1B, CD55, SOX2, HTR4, TEK, NPPB, ING5, ATG4B, DCT, CTNNB1, LIMK1, CASP1, LHCGR, CLEC4G, PRKAA2, SMS,
LPA, LAX1, ABCC9, CDH2, PTN, XRCC6, MDFI, AFDN, BRD2, KIF1A, DLC1, MGP, PTPRJ, MARK2, DAB2, ARL3, CDK1, CXCL10, GHR, MIR15A, VIM, HCRT, LTB4R, FOXP1, NEAT1,
KDR, CYP17A1, PROM1, ZYX, AKT1, SMAD2, RPS6KA1, TCEA2, APOA1, BAG3, PARD6A, EFEMP1, YWHAG, SPRTN, E2F3, CDH7, PHPT1, P2RX1, ABCC2, ANKK1, IL5RA, TNFRSF10B, MIR320A, SMARCA4, MIR195,
CCR5, PES1, CCDC88A, TGIF1, KLF13, IL12B, FGG, ALOX5AP, GLI1, NEDD4, ITGA3, PIN1, PDCD1LG2, USP9X, UBE2O, PYCARD, SCARB1, MIRLET7A1, NDFIP1, TP53BP1, AMOTL2, THRA, GMNN, ATP7B, RRAS,
TNNT2, CRYAA, DRD1, ELANE, ENG, APOH, TNFRSF1A, BCL2, PPARG, GJD2, MSR1, ELN, MEN1, SOD1, PPP2R3C, RND3, MIR27A, STUB1, STC2, PRKDC, DNMT1, PSMB9, KISS1, GSX2, CRP,
SRRT, CDK2, EPAS1, ACD, NHLRC1, MIR21, MIR100, NOTCH1, JAK1, CD44, TP63, IL1A, CDH1, MAPK11, MAP4K1, KLK5, SOCS6, MAP3K7, RUNX3, SERPINF1, C3, CDKN1A, LIN28A, TRPV2, CNR1,
IRF3, UCHL1, FOXO3, ALOX15B, SOCS1, IGFBP3, MAPK9, CERT1, IL12A, CD69, BAX, COL4A3, PRKCD, TRIM21, IGFBP5, NUAK1, LUM, TRAPPC2B, EPCAM, CEBPA, PLK1, ZBTB17, VARS1, SHH, IL17A,
ADAMTS7, USP2, MIR203A, TCF4, HDAC1, TNFRSF1B, TXNIP, MAF1, MLANA, DIAPH1, CASP6, CDT1, REST, NOL3, BCL10, IFNAR1, PRNP, MUC8, COL18A1, CD63, HAVCR1, CSK, BST2, GRM3, MIR150,
NF2, SPP1, ACKR1, MYB, CYP1B1, KIF20A, POT1, TSC1, LRP2, GFAP, FGF19, MTNR1A, FADD, CD81, F11R, MIR148A, ARID1A, TSPAN1, IAPP, SYT4, HBEGF, FGF21, PDCD1, JUN, GALNS,
AIRE, PDPK1, ETV4, ROR1, LEPR, RYR2, LPAR2, PRKD3, TNFSF10, PMEPA1, ACP1, MIR107, CAV1, CCP110, POLR1B, ITCH, ARHGAP31, TBK1, PPM1G, KNSTRN, RTN4R, ESR2, GSK3A, KLF8, LCN2,
GRK5, EZR, CD200R1, MIR133B, NELFCD, ESPL1, ARL6IP5, MIR214, NFATC3, KDM1A, PCNA, CYP3A4, CSTA, MIR122, SSTR1, MIR99B, TRIM7, CTTN, MIR25, MYC, SIRPA, TGFBR2, RAD23A, BAIAP2, PTK2,
SNX3, DEK, TWIST1, USP26, SREBF2, NR0B2, THAP11, SMU1, TET2, TICAM1, ENOX1, PCSK9, WNT1, RBP2, GNA13, VWF, SMURF2, AURKA, RETREG3, FOXL2, ISG15, TM4SF5, SP110, MIR194-1, SMG1,
DACT1, CYP19A1, HSPA5, PF4, TNFSF11, USP25, PDPN, HSPB2, RB1, MIR142, TRAFD1, ITGB3, LAMC2, PURA, BPIFA1, EZH2, ATP5PF, LATS2, MTHFR, SLC1A1, RAB27B, YWHAQ, NEO1, IL6R, TREM2,
NMRAL1, RUNX2, CNGA1, SLX4, DHX36, NRP1, SPTBN1, GP1BB, STT3B, CORO1B, TRRAP, NLRP3, BTNL2, APOE, APOM, CDK9, PGR, ABL1, FKBP5, PAG1, HNF4A, PLAGL1, MIR192, DSCR4, ING2,
TP73, PGD, MDC1, DOCK1, SLC6A3, NPM1, INPP5D, SERPINB5, PRKCG, SELE, STOML2, SLC3A2, DAPK1, UBE3C, MIR181B2, PIK3CA, OTUB2, KCNH3, FRS3, PNPLA3, HCST, ASPN, PYY, ARHGEF11, CDK4,
MIR330, EGR1, MLXIPL, PTPMT1, MSX1, ADIPOR2, CUL4A, RNF11, SNX27, SIGIRR, ZFPM1, CTNNA1, SMAD1, PHB1, KCTD11, GHRL, LRP6, ZBTB16, KITLG, SLC7A5, KCNJ11, MIR370, TRIM27, KLF5, NDRG2,
ROCK1, TLR5, TLR4, TRIM24, LMO2, SDC1, HDAC11, TRPC5, RPS6KB1, OSBPL7, CSF3R, OSBP, FABP7, MPG, MICA, STOX1, MET, PIAS1, HRAS, CDK6, HFE, GLP1R, NR5A1, RARA, TPH1,
MIR30C1, ANG, NR1H4, SPARC, ZAP70, MIR155, CCN2, SNCA, NOTCH2, CD8A, PAK1, BMP4, PRDM1, CKS2, CDKN1C, CDC42, PAX6, WWP1, TLR3, ETS1, CCNT1, PRKAB1, STAT5B, PTGS2, KLRG1,
NOS3, ULK1, GDF15, PDCD10, SLC4A1, PRDX3, KLF6, EPHA2, MTOR, IL7, WIF1, IL2RG, PRKD1, PERP, CD47, WASF2, ESF1, MME, FLCN, PMS2, NUPR1, PIAS4, TIMP2, HLA-C, SP3,
CD82, CETP, PTH, NR2F2, FOXO1, MIR125B1, BEX3, ITGB2, IL33R, PTPN4, FGF1, IRAK1, PTGER3, BTRC, SNX25, IRF7, STAT1, PLTP, PNRC1, ATG5, RARG, CXCR4, PTPN22, ANGPT1, TRIM22,
ADAP1, MITF, PRKCA, RELA, PRKACA, ANGPT2, DVL2, PRKAA1, LPAR5, MIR221, NPRL2, MTSS1, SNAI1, FASN, SREBF1, MMP2, LATS1, CHN2, AIMP1, TTK, TLR9, MUL1, CDK2AP2, GJA3, COL4A2,
PDCD4, ADIPOR1, POLD3, RPS14, BRCA1, POMC, ZFP36L1, GNA12, MIR222, DPP4, MAP3K8, GDNF, SLA, PRDX4, AGER, QKI, LYN, SASS6, TRPC1, EGFR, TBX1, MIR375, MIR1915, INPPL1, ASB9,
HSP90AB1, POU5F1, TACR1, ZWINT, E2F1, ROR2, LGALS3, LAMA1, TRAF4, VHL, EPHB6, UBE2I, EPO, NEWENTRY, NPY, KMT2A, MIR125B2, MIR210
